Gene list: Acute Coronary Syndrome
Species: Homo sapiens
Database: Harmonizome dataset CTD Gene-Disease Associations
Description: A disorder characterized by signs and symptoms related to acute ischemia of the myocardium secondary to coronary artery disease. The clinical presentation covers a spectrum of heart diseases from unstable angina to myocardial infarction. (Experimental Factor Ontology, EFO_0005672)
Link: http://ctdbase.org/detail.go?type=disease&acc=MESH:D054058
Set type: disease
Association: gene-disease associations by manual literature curation
Measurement: association by literature curation

Genes (57):
HSPA8, GAPDH, TPM4, CRP, CKB, RAB7B, SERPINC1, CAPZB, GSTP1, TUBB1, TNNT2, TNNI3, GSN, TLR4, CKM, VIM, ARHGDIB, LDHB, ACTG1, PDIA3, VCL, PSMB1, TNF, ITGB3, HSPD1,
SOD2, TUBA1C, ENO1, MMP9, PAPPA, F2, IL6, TGFB1, MMP2, FOS, FAS, NOS2, VEGFA, IL1B, CXCL8, CASP3, JUN, MAPK1, RELA, EGR1, EDN1, MPO, BCL2, AGT, IFNG,
CAT, THBS1, CCL2, MAPK3, COL1A1, BCL2L1, TIMP2
